Organism: Homo sapiens
Source: Enrichr library Rare Diseases AutoRIF Gene Lists
Set type: genes associated with a disease
Resource: https://amp.pharm.mssm.edu/geneshot/

Genes (120):
SELL, SMAD4, GCN1, PCNA, CD68, POU2AF1, EMD, IL10, REN, ITCH, CDK2, SRSF1, KY, HLA-B, MAG, SMAD3, NDUFV1, TYROBP, NF1, MCC, KIT, SCT, NTM, PURA, TREM2,
STAT1, GPI, HTRA1, PIP, RAD51, RHO, CCL5, HP, CXCL13, CASP3, ERG, MKI67, STAM, AQP4, HRC, TAT, ATM, DOCK8, POU3F1, PDCD1, CCR7, TLE5, TST, MECP2, CD34,
SP1, DMD, BAX, CDR2, FBL, BAD, ENAM, ASL, ABO, CEL, FEZ1, CXCL5, MSC, MTR, HLA-A, CCL2, RELA, ITGA4, BCR, IL7, EGF, FOXP3, OSCAR, POLE, BAG3,
PML, PAM, CCR5, GFAP, YBX1, CD19, MARCO, CCR9, CD4, LZTS1, CRP, MLN, UBC, CCNB1, MIP, CPTP, NFATC3, CXCL1, MBP, POMC, EIF2B2, PALM, MARS1, PRKN, SOX10,
TP53, BRAF, TNF, CCR6, MOK, CXCL10, CD52, CTLA4, RIDA, CPE, CD40, TGFB1, NDUFS1, NOTCH3, EIF2B1, GAN, HLA-DRB1, MAL, SPIB, CXCR3

Gene list: Progressive multifocal leukoencephalopathy
